Set: hemochromatosis
Species: Mus musculus (genes given as human orthologs)
Database: Harmonizome dataset MPO Gene-Phenotype Associations
Description: A metal metabolism disorder characterized by the accumulation of iron in various organs of the body. (Human Disease Ontology, DOID_2352)
Link: http://www.informatics.jax.org/searches/Phat.cgi?id=MP:0005638
Set type: phenotype
Association: gene-phenotype associations from phenotyping studies of knockout mice
Measurement: association by various assays depending on phenotype

Genes (7):
B2M, CP, HFE, HJV, SLC40A1, TF, TFR2
